Compounds and their targets, Probes & Drugs
Organism: Homo sapiens

PD133242: CXCR3
PD133425: CXCR3
kallstroemin D: CXCR3 (antagonist; biochemical pActivity 5.5)
hypoglaucin A: CXCR3 (antagonist; biochemical pActivity 5.7)
DIOSCIN: CXCR3 (antagonist; biochemical pActivity 6.3); SLCO1B3 (cellular pActivity 5.59)
(±)-AMG 487: CXCR3 (antagonist; biochemical pActivity 8.1)
ACT-777991: CXCR3 (antagonist; biochemical pActivity 8.41; cellular pActivity 8.28); KCNH2 (cellular pActivity 7.58)
NBI-74330: CXCR3 (antagonist; biochemical pActivity 8.55)
PD133238: CXCR3 (biochemical pActivity 6.0; cellular pActivity 6.8)
CXCR3 Antagonist 6c: CXCR3 (biochemical pActivity 7.0; cellular pActivity 7.46)
NBI-74330: CXCR3 (biochemical pActivity 7.7; cellular pActivity 8.0)
Sch-900875: CXCR3 (biochemical pActivity 8.55)
SCH 546738: CXCR3 (biochemical pActivity 9.25; cellular pActivity 9.1)
PD133423: CXCR3 (cellular pActivity 5.22)
MELETIMIDE: CXCR3 (cellular pActivity 5.62)
PD231890: CXCR3 (cellular pActivity 5.81)
PD227682: CXCR3 (cellular pActivity 6.1)
PD133240: CXCR3 (cellular pActivity 6.61)
VUF 11222: CXCR3 (cellular pActivity 6.65)
PD133421: CXCR4
PD133422: CXCR4
CXCL12-(1-9): CXCR4 (agonist; biochemical pActivity 4.9)
CXCL12-(1-17): CXCR4 (agonist; biochemical pActivity 6.1)
USL-311: CXCR4 (antagonist)
balixafortide: CXCR4 (antagonist)
CXCR4 antagonist 22: CXCR4 (antagonist; biochemical pActivity 6.3)
T22: CXCR4 (antagonist; biochemical pActivity 7.3)
CX549: CXCR4 (antagonist; biochemical pActivity 7.3)
T134: CXCR4 (antagonist; biochemical pActivity 8.4)
CXCR4-IN-3: CXCR4 (antagonist; biochemical pActivity 8.49)
BKT140: CXCR4 (antagonist; biochemical pActivity 9.04)
TG-0054: CXCR4 (antagonist; drug target)
balixafortide: CXCR4 (antagonist; drug target)
Motixafortide: CXCR4 (antagonist; drug target)
APLAVIROC: CXCR4 (biochemical pActivity 4.52); CCR5 (antagonist; biochemical pActivity 8.5; cellular pActivity 6.74; drug target)
PD219023: CXCR4 (biochemical pActivity 4.89)
mavorixafor: CXCR4 (biochemical pActivity 7.89; cellular pActivity 7.55)
AMD 3465: CXCR4 (biochemical pActivity 8.0; cellular pActivity 6.35)
CS-3955: CXCR4 (biochemical pActivity 9.21; cellular pActivity 9.21)
Peptide R: CXCR4 (cellular pActivity 5.28)
